# pralidoxime

Organism: Homo sapiens
Source: DSigDB
Evidence: approved drug, PubChem bioassay activity

Targets (1):
- ACHE (acetylcholinesterase (Yt blood group))
